# PMC7997455 F1

Organism: Homo sapiens
Source: Enrichr library PFOCR Pathways 2023
Set type: genes read from a pathway figure of a published paper
Resource: https://pfocr.wikipathways.org/

Genes (9):
BARD1, BRCA1, BRCA2, DNA2, EXO1, PALB2, PARP1, RAD51, XRCC4

Study: PMC7997455
